# positive regulation of peptide hormone secretion (GO:0090277)

Organism: Homo sapiens
Source: miEAA, GO Annotations indirect mature

microRNAs (118):
hsa-miR-101-3p hsa-miR-1193 hsa-miR-1279 hsa-miR-1303 hsa-miR-1304-3p hsa-miR-1304-5p hsa-miR-144-3p hsa-miR-188-5p hsa-miR-1915-3p hsa-miR-193b-5p hsa-miR-197-3p hsa-miR-1976 hsa-miR-200a-3p hsa-miR-200b-3p hsa-miR-200c-3p hsa-miR-212-5p hsa-miR-2392 hsa-miR-29a-3p hsa-miR-29b-3p hsa-miR-29c-3p hsa-miR-3155a hsa-miR-3155b hsa-miR-3170 hsa-miR-3187-3p hsa-miR-3190-3p
hsa-miR-3192-5p hsa-miR-3202 hsa-miR-331-3p hsa-miR-335-5p hsa-miR-363-5p hsa-miR-3672 hsa-miR-3674 hsa-miR-378a-5p hsa-miR-3926 hsa-miR-3929 hsa-miR-409-3p hsa-miR-412-3p hsa-miR-421 hsa-miR-4292 hsa-miR-4300 hsa-miR-4307 hsa-miR-432-5p hsa-miR-4330 hsa-miR-4428 hsa-miR-4434 hsa-miR-4435 hsa-miR-4478 hsa-miR-4511 hsa-miR-4516 hsa-miR-4533
hsa-miR-4537 hsa-miR-4645-5p hsa-miR-4673 hsa-miR-4701-5p hsa-miR-4726-3p hsa-miR-4731-3p hsa-miR-4732-5p hsa-miR-4755-3p hsa-miR-4780 hsa-miR-4786-5p hsa-miR-4789-5p hsa-miR-4801 hsa-miR-483-5p hsa-miR-484 hsa-miR-5008-5p hsa-miR-504-5p hsa-miR-544a hsa-miR-548a-3p hsa-miR-548ae-3p hsa-miR-548ah-3p hsa-miR-548aj-3p hsa-miR-548am-3p hsa-miR-548aq-3p hsa-miR-548ar-3p hsa-miR-548az-3p
hsa-miR-548e-3p hsa-miR-548f-3p hsa-miR-548j-3p hsa-miR-548s hsa-miR-548x-3p hsa-miR-5587-5p hsa-miR-5591-5p hsa-miR-5694 hsa-miR-5703 hsa-miR-582-5p hsa-miR-588 hsa-miR-6069 hsa-miR-6089 hsa-miR-6090 hsa-miR-623 hsa-miR-640 hsa-miR-6726-5p hsa-miR-6732-3p hsa-miR-6745 hsa-miR-6764-5p hsa-miR-6765-5p hsa-miR-6770-5p hsa-miR-6780b-3p hsa-miR-6790-3p hsa-miR-6791-5p
hsa-miR-6801-5p hsa-miR-6821-3p hsa-miR-6827-5p hsa-miR-6832-5p hsa-miR-6840-3p hsa-miR-6843-3p hsa-miR-6848-3p hsa-miR-6855-5p hsa-miR-6864-3p hsa-miR-6866-3p hsa-miR-6878-3p hsa-miR-6890-5p hsa-miR-7156-3p hsa-miR-769-5p hsa-miR-7977 hsa-miR-877-3p hsa-miR-920 hsa-miR-95-5p
